TSPAN3
Homo sapiens, miEAA, NPInter mature

microRNAs (159):
hsa-miR-19a-3p, hsa-miR-130b-3p, hsa-miR-378c, hsa-miR-190a-5p, hsa-miR-138-2-3p, hsa-miR-155-3p, hsa-miR-301b-3p, hsa-miR-520a-3p, hsa-miR-187-3p, hsa-miR-549a-3p, hsa-miR-190b-5p, hsa-miR-140-3p, hsa-miR-3130-3p, hsa-miR-499a-3p, hsa-miR-659-3p, hsa-miR-4279, hsa-miR-4324, hsa-miR-320c, hsa-miR-488-3p, hsa-miR-146a-3p, hsa-miR-212-3p, hsa-miR-342-3p, hsa-miR-484, hsa-miR-4260, hsa-miR-3065-3p,
hsa-miR-4298, hsa-miR-122-3p, hsa-miR-548f-3p, hsa-miR-517b-3p, hsa-miR-214-3p, hsa-miR-302d-3p, hsa-miR-589-3p, hsa-miR-4301, hsa-miR-603, hsa-miR-1244, hsa-miR-302b-3p, hsa-miR-519c-3p, hsa-miR-525-3p, hsa-miR-1269a, hsa-miR-448, hsa-miR-195-3p, hsa-miR-889-3p, hsa-miR-1197, hsa-miR-1910-5p, hsa-miR-767-3p, hsa-miR-485-3p, hsa-miR-16-1-3p, hsa-miR-558, hsa-miR-4251, hsa-miR-153-3p,
hsa-miR-148a-3p, hsa-miR-323a-3p, hsa-miR-378a-3p, hsa-miR-16-2-3p, hsa-miR-320e, hsa-miR-936, hsa-miR-4329, hsa-miR-129-2-3p, hsa-miR-454-3p, hsa-miR-194-5p, hsa-miR-136-3p, hsa-miR-20a-3p, hsa-miR-545-3p, hsa-miR-640, hsa-miR-19b-2-5p, hsa-miR-493-3p, hsa-miR-593-3p, hsa-miR-890, hsa-miR-616-3p, hsa-miR-570-3p, hsa-miR-422a, hsa-miR-497-3p, hsa-miR-449c-3p, hsa-miR-93-3p, hsa-miR-1290,
hsa-miR-922, hsa-miR-320a-3p, hsa-miR-664a-3p, hsa-miR-15b-5p, hsa-miR-182-3p, hsa-miR-20b-3p, hsa-miR-519b-3p, hsa-miR-4264, hsa-miR-1225-3p, hsa-miR-1283, hsa-miR-3147, hsa-miR-2115-3p, hsa-miR-23a-3p, hsa-miR-432-3p, hsa-miR-152-3p, hsa-miR-4268, hsa-miR-548v, hsa-miR-548c-3p, hsa-miR-29a-3p, hsa-miR-139-3p, hsa-miR-29b-2-5p, hsa-miR-631, hsa-miR-150-3p, hsa-miR-376a-5p, hsa-miR-196b-3p,
hsa-miR-3666, hsa-miR-301a-3p, hsa-miR-3146, hsa-miR-508-3p, hsa-miR-320d, hsa-miR-891b, hsa-miR-196a-3p, hsa-miR-221-3p, hsa-miR-519a-3p, hsa-miR-218-1-3p, hsa-miR-4299, hsa-miR-22-3p, hsa-miR-183-3p, hsa-miR-5590-3p, hsa-miR-492, hsa-miR-1243, hsa-miR-132-3p, hsa-miR-423-3p, hsa-miR-3155a, hsa-miR-654-3p, hsa-miR-337-3p, hsa-miR-1275, hsa-miR-185-3p, hsa-miR-320b, hsa-miR-1207-3p,
hsa-miR-19b-1-5p, hsa-miR-548x-3p, hsa-miR-148b-3p, hsa-miR-101-3p, hsa-miR-554, hsa-miR-762, hsa-miR-199b-3p, hsa-miR-222-3p, hsa-miR-4295, hsa-miR-130a-3p, hsa-miR-548d-3p, hsa-miR-3184-5p, hsa-miR-541-3p, hsa-miR-548a-3p, hsa-miR-3121-3p, hsa-miR-3129-5p, hsa-miR-3148, hsa-miR-4283, hsa-miR-548s, hsa-miR-199a-3p, hsa-miR-551b-3p, hsa-miR-340-3p, hsa-miR-144-3p, hsa-miR-23b-3p, hsa-miR-127-3p,
hsa-miR-759, hsa-miR-21-3p, hsa-miR-335-3p, hsa-miR-378b, hsa-miR-548e-3p, hsa-miR-637, hsa-miR-582-3p, hsa-miR-142-3p, hsa-miR-711
